Organism: Homo sapiens
Source: Harmonizome dataset ESCAPE Omics Signatures of Genes and Proteins for Stem Cells
Set type: PubMedID
Association: gene-PubMedID associations by PubMedID of publication reporting gene signature
Measurement: association by data aggregation

Genes (2124):
AAAS, AAR2, AARS2, AARSD1, AASDH, ABCB8, ABCE1, ABCF3, ABHD13, ABRAXAS2, ABT1, ABTB1, ACAD11, ACAD9, ACBD6, ACIN1, ACO2, ACP2, ACSF3, ACTL6A, ACTN1, ACTR6, ADAM23, ADAR, ADAT1,
ADAT2, ADAT3, ADHFE1, AFAP1L1, AFG3L1P, AGBL5, AGGF1, AGRP, AHCYL1, AHRR, AHSA1, AIF1L, AIFM3, AIMP1, AIP, AIRIM, ALDH3B1, ALDH6A1, ALDH7A1, ALG1, ALG11, ALG3, ALG8, ALKBH1, ALKBH3,
ALOX12, AMDHD2, ANAPC10, ANAPC2, ANAPC5, ANGEL2, ANKFY1, ANKIB1, ANKLE2, ANKRA2, ANKRD11, ANKRD13C, ANKRD42, ANKRD49, ANKRD54, ANKS1A, ANKZF1, ANO6, ANTKMT, AP1G1, AP1M1, AP2B1, AP3S1, AP3S2, AP4E1,
AP5M1, AP5Z1, APBB3, APC2, APMAP, APOA5, APTX, ARAF, AREL1, ARFGAP1, ARFGAP2, ARFGEF2, ARFRP1, ARHGEF7, ARID3C, ARL1, ARL6IP4, ARL6IP6, ARL8B, ARMC1, ARMC8, ARMC9, ARPC3, ARPC4, ARPC5L,
ARSK, ARV1, ASB15, ASB3, ASB6, ATAD3A, ATAD5, ATF2, ATF6, ATF6B, ATG101, ATG12, ATG13, ATG14, ATG16L1, ATG2B, ATG4B, ATG5, ATG7, ATG9A, ATOSB, ATP13A1, ATP5F1C, ATP5F1D, ATP5IF1,
ATP5ME, ATP5MF, ATP5MK, ATP5PD, ATP6V0A1, ATP6V0B, ATP6V0C, ATP6V0D1, ATP6V1C1, ATP6V1D, ATP6V1G2, ATP6V1H, ATP7B, ATPAF2, ATRAID, ATRIP, AUH, AUP1, AURKA, AURKAIP1, B3GALT6, B3GNT1, B4GALT7, B9D1, BABAM1,
BACC1, BAG1, BAG5, BAG6, BANP, BAP1, BBOF1, BBS1, BBS2, BCAS3, BCCIP, BCKDHA, BCS1L, BDP1, BECN1, BFAR, BIRC2, BLCAP, BLMH, BLOC1S1, BLOC1S4, BLOC1S6, BMS1, BNIP1, BOD1,
BOD1L1, BOLA2, BPIFC, BRCA2, BRD8, BRF2, BRIX1, BRMS1, BRPF1, BRWD1, BTBD9, BUD13, BUD23, BUD31, BYSL, C10orf88, C12orf43, C12orf60, C14orf119, C15orf40, C16orf90, C16orf95, C17orf75, C18ORF21, C18orf32,
C19orf25, C19orf47, C19orf53, C1D, C1orf35, C1QBP, C22orf23, C2orf42, C3orf18, C3orf38, C5orf15, C6orf120, C6orf89, C8G, C8orf33, C8orf58, C9orf43, C9orf72, C9orf78, CAAP1, CABIN1, CABLES2, CACNA1A, CACNA1D, CACTIN,
CACYBP, CALR, CAMLG, CAMTA2, CANT1, CAPN10, CAPRIN1, CAPZA1, CASP2, CBARP, CBLL1, CBR4, CCDC106, CCDC124, CCDC142, CCDC17, CCDC174, CCDC28B, CCDC43, CCDC57, CCDC59, CCDC86, CCNC, CCNK, CCNT1,
CCT4, CCT6A, CCT6B, CCT8, CD81, CDADC1, CDC123, CDC16, CDC23, CDC37, CDC45, CDC50A, CDCA2, CDCA5, CDCA8, CDIPT, CDK10, CDK11B, CDK5RAP1, CDK5RAP2, CDK7, CDKAL1, CDNF, CEBPZ, CENPK,
CENPL, CENPN, CENPP, CENPT, CENPW, CEP295, CEP63, CEP83, CEP89, CEP95, CFAP119, CFAP298, CFAP52, CFAP68, CFDP1, CHAMP1, CHCHD1, CHCHD2, CHCHD5, CHD4, CHD9, CHIC1, CHMP1B, CHMP5, CHMP6,
CHMP7, CHPF2, CHRNG, CHUK, CIAO1, CIAO2B, CIAO3, CIAPIN1, CINP, CIRBP, CIRSR, CKS2, CLASP1, CLASP2, CLCC1, CLCN3, CLCN7, CLNS1A, CLPTM1, CLPTM1L, CLTB, CMC2, CMSS1, CMTR1, CNBD2,
CNOT1, CNOT11, CNPY4, CNTD1, COA3, COA8, COASY, COG2, COG4, COG7, COG8, COMMD2, COMMD4, COMMD5, COMMD6, COMMD9, COPB2, COPE, COPG1, COPS2, COPS5, COPS6, COPS7A, COPS7B, COPS8,
COPZ1, COQ2, COQ4, COQ5, COQ6, COQ9, COX10, COX14, COX15, COX16, COX17, COX18, COX19, COX4I1, COX5B, COX6B1, COX6C, COX7A2, COX7A2L, COX8A, CPB2, CPNE9, CPPED1, CPSF1, CPSF3,
CRBN, CRIPT, CRNKL1, CRYZ, CSDE1, CSNK2B, CSPP1, CSTF1, CSTF2T, CTC1, CTCF, CTDNEP1, CTDP1, CTNS, CTSA, CTSD, CTU2, CUEDC2, CUL4A, CUTC, CWC15, CWC25, CWC27, CWF19L1, CWF19L2,
CYB561, CYB5D2, CZIB, DAD1, DALRD3, DAPK3, DARS2, DBNL, DBT, DCAF1, DCAF13, DCAF8, DCP1A, DCPH1, DCTN3, DCTN4, DCTN5, DCUN1D5, DDA1, DDB1, DDOST, DDX1, DDX10, DDX18, DDX19A,
DDX19B, DDX21, DDX23, DDX24, DDX25, DDX27, DDX28, DDX31, DDX39A, DDX41, DDX46, DDX47, DDX49, DDX5, DDX51, DDX52, DDX55, DDX56, DEDD2, DELE1, DERL2, DFFB, DGUOK, DHDDS, DHODH,
DHPS, DHX16, DHX29, DHX30, DHX33, DHX36, DHX38, DHX40, DHX8, DIABLO, DIMT1, DLAT, DLD, DMAC2, DMAP1, DMXL2, DNAAF10, DNAAF19, DNAAF5, DNAJA3, DNAJB11, DNAJB6, DNAJC11, DNAJC14, DNAJC19,
DNAJC2, DNAJC24, DNAJC30, DNAJC7, DNAJC8, DNALI1, DNASE1L1, DNTTIP1, DNTTIP2, DOHH, DOLK, DOLPP1, DPH1, DPH2, DPH3, DPH5, DPH7, DPM1, DPM2, DPP3, DPP7, DPP8, DPP9, DPY19L4, DRG2,
DTX1, DTYMK, DUS1L, DUS2, DVL2, DXO, DZANK1, EAF1, EAF2, EAPP, EARS2, EBI3, ECD, ECE2, EDC4, EDRF1, EEF1B2, EEF2, EEFSEC, EEIG1, EFCAB7, EFTUD2, EGLN2, EIF2A, EIF2B1,
EIF2B2, EIF2B3, EIF2B4, EIF2B5, EIF2S1, EIF2S3, EIF3C, EIF3D, EIF3F, EIF3G, EIF3H, EIF3I, EIF3K, EIF3L, EIF3M, EIF4A3, EIF4E2, EIF5, EIF5A, EIF6, EIPR1, ELAC2, ELMOD2, ELP1, ELP2,
ELP3, ELP5, ELP6, EMC3, EMC4, EMC6, EMC7, EMC8, EME1, EMG1, EMSY, ENDOV, ENO4, ENTR1, ENTREP2, EP400, EPN1, EPRS1, ERAL1, ERCC3, ERCC8, ERGIC2, ERLEC1, ERLIN2, ESF1,
ESPL1, ESS2, ETFBKMT, EXOC1, EXOC3, EXOC5, EXOC7, EXOC8, EXOG, EXOSC1, EXOSC2, EXOSC3, EXOSC4, EXOSC5, EXOSC7, EXOSC9, EYA3, FAAP100, FAAP24, FAF1, FAHD1, FAHD2A, FAM114A2, FAM149B1, FAM161B,
FAM162A, FAM174C, FAM204A, FAM216A, FAM32A, FAM8A1, FANCD2, FARS2, FARSA, FARSB, FASTK, FASTKD2, FASTKD4, FASTKD5, FAU, FBXL12, FBXL15, FBXL18, FBXL9P, FBXO15, FBXO45, FBXW2, FBXW5, FBXW8, FBXW9,
FCF1, FDX2, FDXACB1, FEN1, FIBP, FIS1, FITM2, FKBP1A, FKBPL, FKTN, FLAD1, FNDC4, FOXK1, FOXRED1, FPGT, FRA10AC1, FRG1, FSAF1, FTSJ3, FUBP3, GABPB1, GALE, GALK2, GALNS, GAN,
GANC, GAPDHS, GAR1, GARS1, GATB, GATC, GBA1, GCN1, GDF9, GET1, GET3, GET4, GFM1, GHITM, GID4, GIN1, GINS4, GK5, GLE1, GLMP, GLO1, GLOD4, GLRX5, GLS2, GLYR1,
GMEB2, GMPPB, GMPR2, GNAL, GNL2, GNPAT, GNPTG, GOLGA1, GOLGA3, GOLGA7, GORASP2, GOSR1, GOSR2, GPAA1, GPALPP1, GPAM, GPANK1, GPATCH1, GPATCH3, GPATCH4, GPBP1L1, GPD1, GPKOW, GPN1, GPN3,
GPR107, GPS2, GRIN2D, GRN, GRPEL1, GRPEL2, GRWD1, GSC2, GSKIP, GTF2F2, GTF2H1, GTF2H2, GTF2H3, GTF2H5, GTF3C2, GTF3C3, GTF3C4, GTF3C5, GTPBP10, GTPBP3, GTPBP4, GTPBP6, GTSE1, GUCD1, GUF1,
GUK1, GYS1, HACD2, HAGH, HARBI1, HARS1, HARS2, HAUS2, HDAC10, HDGFL2, HEATR1, HEATR6, HELQ, HEMK1, HERC4, HEXA, HGS, HIF1AN, HIGD2A, HINT2, HINT3, HM13, HMGCL, HMGXB3, HMMR,
HNRNPUL2, HOOK2, HP1BP3, HPS4, HPS5, HSD17B1, HSPA14, HSPA4, HSPA5, HTRA2, HTT, HUS1, HYCC2, HYPK, IDH3B, IDH3G, IFT172, IFT20, IFT38, IFT52, IFT56, IFT88, IGBP1, IGFLR1, IGHMBP2,
IK, IMMT, IMP4, IMPDH2, ING4, ING5, INO80B, INPP5B, INPP5K, INTS1, INTS14, INTS2, INTS3, INTS4, INTS5, IP6K1, IPO11, IPO8, IPO9, IQCB1, IQCC, ISCU, ISG20L2, ISY1, ITFG2,
ITGB1BP1, ITGB3BP, JARID2, JMJD4, JMJD8, JRK, JUND, KANK3, KARS1, KAT5, KAT8, KATNB1, KBTBD4, KCTD10, KCTD2, KCTD3, KCTD5, KCTD9, KDM4D, KDM8, KIAA1143, KIAA2013, KIF15, KIF20A, KIF22,
KIF2C, KIF3B, KIF9, KIFBP, KIN, KLC4, KLHDC4, KLHL12, KLHL17, KLHL18, KLHL20, KPTN, KRIT1, KRR1, KTI12, L3MBTL2, LAMB2, LAMP1, LAMTOR1, LAMTOR5, LARS2, LAS1L, LDAH, LENG8, LGTN,
LIAS, LIG4, LIN52, LIN7C, LLPH, LMAN1, LMAN2, LMBR1, LMF2, LOC100505767, LOC102288414, LONP1, LOXL3, LRPPRC, LRRC14, LRRC24, LRRC28, LRRC40, LRRC46, LRRC47, LRRC49, LRRC57, LRRIQ3, LRTOMT, LRWD1,
LSG1, LSM2, LSM3, LSM5, LSM7, LSM8, LTN1, LTO1, LUC7L, LYAR, LYRM2, LYRM4, LYSMD1, LZIC, LZTR1, MADCAM1, MAF1, MAGOH, MAGOHB, MAIP1, MAN1B1, MAN2C1, MANBAL, MANF, MAP3K11,
MAP3K12, MAP3K7, MAP4K1, MAPK8IP3, MAPKAPK5, MARS1, MASTL, MAU2, MAZ, MBD3, MBIP, MBTPS1, MCEE, MCM3AP, MCM8, MCOLN1, MCRIP2, MCRS1, MCTS1, MCTS2, MDH1B, MDN1, MECR, MED1, MED17,
MED18, MED20, MED22, MED23, MED24, MED26, MED27, MED28, MED31, MED4, MED6, MED9, METAP1D, METAP2, METRN, METTL14, METTL15, METTL16, METTL17, METTL2A, METTL5, METTL6, METTL9, MFAP1, MFAP3,
MFF, MFN2, MFSD1, MFSD11, MGST3, MIS12, MIS18A, MITD1, MIX23, MKNK1, MKRN2, MKRN3, MLX, MLYCD, MMAA, MMAB, MMACHC, MMGT1, MNAT1, MOGS, MORN1, MORN4, MPHOSPH10, MPP4, MPV17,
MPZ, MPZL2, MPZL3, MRE11, MRI1, MRM2, MRM3, MRNIP, MROH7, MRPL1, MRPL10, MRPL12, MRPL13, MRPL15, MRPL16, MRPL18, MRPL2, MRPL20, MRPL21, MRPL22, MRPL27, MRPL28, MRPL3, MRPL30, MRPL32,
MRPL35, MRPL37, MRPL39, MRPL4, MRPL41, MRPL43, MRPL44, MRPL45, MRPL46, MRPL47, MRPL48, MRPL49, MRPL52, MRPL53, MRPL55, MRPL58, MRPL9, MRPS10, MRPS11, MRPS15, MRPS17, MRPS18A, MRPS18B, MRPS18C, MRPS2,
MRPS21, MRPS22, MRPS23, MRPS27, MRPS30, MRPS31, MRPS34, MRPS35, MRPS5, MRPS9, MRRF, MRTO4, MST1, MTA2, MTA3, MTBP, MTCH2, MTERF4, MTF1, MTF2, MTFP1, MTG1, MTG2, MTHFSD, MTIF2,
MTMR10, MTMR14, MTMR2, MTMR9, MTO1, MTOR, MTPAP, MTREX, MTVR2, MTX1, MUL1, MVK, MYBBP1A, MYDGF, MYG1, MYL12A, MYL12B, MYL6, MYL6B, MYNN, MYSM1, MZT2B, NAA15, NAA35, NACC1,
NAGPA, NAPA, NAPG, NAT10, NBN, NCAPD3, NCAPH2, NCBP2, NDC80, NDEL1, NDOR1, NDRG4, NDUFA1, NDUFA10, NDUFA2, NDUFA5, NDUFA7, NDUFA9, NDUFAF1, NDUFAF2, NDUFAF3, NDUFAF5, NDUFAF7, NDUFAF8, NDUFB10,
NDUFB3, NDUFB5, NDUFB6, NDUFB8, NDUFB9, NDUFS1, NDUFS2, NDUFS3, NDUFS4, NDUFS6, NDUFS7, NDUFS8, NDUFV1, NECAP2, NEDD8, NEK1, NEK4, NEK9, NELFB, NELFE, NEMF, NEURL2, NFKBIL1, NFS1, NFX1,
NGRN, NHLRC4, NIF3L1, NIFK, NIP7, NIPA2, NIPSNAP1, NIT1, NKAP, NKAPD1, NKIRAS2, NMB, NME1, NME3, NME6, NMNAT1, NMT1, NOA1, NOAZFP, NOB1, NOC3L, NOC4L, NOL10, NOL11, NOL12,
NOL6, NOL7, NOL8, NOL9, NOM1, NOP16, NOP2, NOP53, NOSIP, NPC2, NPLOC4, NR1H2, NRAS, NRBF2, NSFL1C, NSL1, NSMCE2, NSMCE3, NSRP1, NSUN2, NSUN3, NSUN4, NSUN5, NSUN6, NTHL1,
NUBP1, NUDCD2, NUDT1, NUDT15, NUDT5, NUF2, NUFIP1, NUP107, NUP133, NUP153, NUP155, NUP160, NUP188, NUP214, NUP37, NUP42, NUP43, NUP54, NUP85, NUP93, NUTF2, NVL, NXF1, NXT1, OCIAD1,
ODR4, OGFOD2, OPA1, ORC2, ORC3, ORC5, ORC6, ORMDL2, OS9, OSBPL7, OSBPL8, OSBPL9, OSER1, OTUB1, OTUD5, OTUD6B, OVCA2, OXNAD1, PABIR1, PACRGL, PACSIN3, PAGR1, PAK1IP1, PALB2, PARG,
PARK7, PARP2, PARP3, PARPBP, PASK, PCID2, PCNA, PCNP, PCNX3, PCP2, PCSK4, PDAP1, PDCD11, PDCD2, PDCD2L, PDCD7, PDE12, PDE4DIP, PDPK1, PDSS1, PDSS2, PDXDC1, PEF1, PELP1, PEPD,
PES1, PEX1, PEX12, PEX13, PEX14, PEX16, PEX19, PEX3, PEX6, PFDN1, PFDN2, PFDN5, PFDN6, PGAM5, PGAP3, PGAP6, PGGT1B, PGS1, PHAF1, PHAX, PHB2, PHF10, PHF20, PHF23, PHF5A,
PHF7, PICK1, PIERCE1, PIGB, PIGC, PIGF, PIGG, PIGK, PIGM, PIGO, PIGQ, PIGT, PIGU, PIGZ, PIK3C3, PIK3R2, PIN1, PINX1, PIP5K1B, PITPNA, PITPNM2, PLAA, PLD3, PLEKHM3, PLOD3,
PLVAP, PMF1, PMM2, PMPCA, PNLDC1, PNO1, PNPLA7, PNPT1, POC5, PODXL2, POFUT2, POLDIP2, POLE3, POLH, POLN, POLR1A, POLR1B, POLR1C, POLR1F, POLR1H, POLR2B, POLR2C, POLR2E, POLR2F, POLR2G,
POLR2I, POLR2J, POLR2K, POLR3A, POLR3B, POLR3C, POLR3F, POLR3K, POM121, POMP, POMT1, POP4, POP7, PPAN, PPHLN1, PPID, PPIE, PPIG, PPIL3, PPIL4, PPIP5K2, PPM1G, PPP1R10, PPP1R11, PPP1R1B,
PPP1R37, PPP1R7, PPP1R8, PPP2R2D, PPP4C, PPP4R3A, PPP4R3B, PPT1, PPWD1, PRELID1, PRKACB, PRKG1, PRKRIP1, PRMT7, PRMT9, PRODH, PRORSD1P, PRPF31, PRPF40A, PRPF6, PRPF8, PRRC2B, PRRG2, PRRT2, PSD,
PSENEN, PSKH1, PSMA1, PSMA2, PSMA6, PSMB1, PSMB2, PSMB3, PSMB4, PSMB6, PSMB7, PSMC2, PSMC3, PSMC4, PSMC5, PSMD12, PSMD13, PSMD2, PSMD3, PSMD4, PSMD5, PSMD6, PSMD7, PSMD8, PSMD9,
PSME3, PSME3IP1, PSMF1, PSMG1, PSMG3, PSPH, PTCD2, PTCD3, PTGES3L, PTPA, PTPN11, PTPN21, PTPN23, PUF60, PUM3, PURA, PURB, PUS1, PUS10, PUS3, PWP1, PWP2, PYGO2, PYROXD1, QARS,
QPCTL, RAB24, RAB2B, RAB40B, RAB5IF, RABEP2, RABGAP1, RABL6, RAD1, RAD17, RAD23A, RAD51B, RAD52, RAD54L, RAD54L2, RAD9A, RANBP1, RANBP10, RANBP6, RAP2A, RARS2, RAVER1, RBAK, RBBP5, RBCK1,
RBL2, RBM15, RBM17, RBM18, RBM19, RBM22, RBM28, RBM3, RBM34, RBM42, RBM48, RBM6, RBM7, RBM8A, RBPMS, RBSN, RBX1, RCC1L, RCCD1, RCE1, RCHY1, RECQL4, RECQL5, RENBP, RER1,
REXO1, REXO4, RFC1, RFC4, RFT1, RFWD3, RGL2, RICTOR, RIMOC1, RIOK1, RIOK2, RMDN3, RMND1, RMND5B, RNASEH1, RNASEK, RNF113A, RNF115, RNF123, RNF151, RNF166, RNF167, RNF168, RNF181, RNF185,
RNF220, RNF25, RNF40, ROMO1, RPAP1, RPL14, RPL18, RPL18A, RPL19, RPL23, RPL27, RPL3, RPL4, RPL9, RPLP0, RPP14, RPP30, RPPH1, RPRD1B, RPS16, RPS18, RPS19BP1, RPS2, RPS21, RPS28,
RPS5, RPS6, RPS6KA2, RPS6KB1, RPS6KB2, RPS7, RPTOR, RPUSD2, RPUSD4, RRM1, RRP1, RRP12, RRP15, RRP1B, RRP7A, RRP9, RRS1, RSL1D1, RSPRY1, RTCB, RTEL1, RTF2, RTRAF, RUNDC1, RUVBL1,
RUVBL2, RWDD2B, RXRB, SAMD10, SAMM50, SAP30BP, SAR1A, SAR1B, SARAF, SARNP, SART1, SART3, SASS6, SBDS, SBNO2, SCAI, SCAMP4, SCAND1, SCFD1, SCFD2, SCNM1, SCRIB, SCRN3, SDAD1, SDF2,
SDF4, SDHB, SDHC, SDHD, SEC11A, SEC13, SEC14L2, SEC16A, SEC22B, SEC23B, SEC23IP, SEC24C, SEC61A1, SEC61G, SECISBP2, SEM1, SENP1, SENP2, SENP3, SENP5, SEPSECS, SERAC1, SERHL, SERINC1, SERINC4,
SERP1, SETD3, SETD6, SF3A3, SF3B3, SF3B5, SF3B6, SFSWAP, SFT2D1, SGSM2, SH2D3C, SHARPIN, SHC1, SHPK, SIKE1, SIRAL1, SIRT3, SIRT7, SKAP1, SKIC2, SKIC3, SKIC8, SLC10A3, SLC15A4, SLC25A11,
SLC25A16, SLC25A19, SLC25A26, SLC25A32, SLC25A44, SLC25A53, SLC31A1, SLC33A1, SLC35A3, SLC35A4, SLC35B1, SLC35E1, SLC35E2B, SLC38A7, SLC39A13, SLC39A6, SLC39A7, SLC4A1AP, SLC5A6, SLC61A1, SLC71A2, SLC7A6OS, SLC9A8, SLIRP, SLU7,
SLX1B, SLX9, SMARCAD1, SMCO3, SMCR8, SMG7, SMG8, SMIM12, SMN1, SMNDC1, SMPD4, SMU1, SMYD4, SNAP47, SNAPC2, SNAPC3, SNAPC4, SNAPC5, SNF8, SNHG10, SNIP1, SNORA64, SNORA68, SNRNP200, SNRNP27,
SNRNP40, SNRNP70, SNRPA1, SNRPB2, SNRPC, SNRPD1, SNRPD2, SNRPD3, SNRPG, SNU13, SNX17, SNX20, SPAG7, SPCS2, SPDL1, SPHK2, SPNS1, SPOUT1, SPPL2A, SPPL2B, SPRED2, SPRTN, SPRYD4, SPTLC1, SRD5A1,
SREK1IP1, SRFBP1, SRP14, SRP19, SRP68, SRP9, SRPRA, SRRD, SRRT, SRSF11, SRSF2, SRSF4, SS18L1, SS18L2, SSBP1, SSNA1, SSR2, SSR4, SSU72, ST13, ST7L, STARD3, STK11, STK11IP, STK16,
STK36, STOML2, STPG3, STT3A, STUB1, STX12, STX16, STX18, STX8, SUGP1, SUMF1, SUMF2, SUMO1, SUMO3, SUPT5H, SUPT6H, SUPT7L, SUPV3L1, SURF1, SURF2, SURF6, SYF2, SYVN1, TACO1, TADA3,
TAF1, TAF11, TAF12, TAF1C, TAF2, TAF3, TAF5L, TAF6, TAF7, TAF8, TAF9, TAFAZZIN, TAPBP, TARBP2, TARS2, TAS1R1, TATDN1, TAX1BP3, TBC1D15, TBC1D19, TBC1D22A, TBC1D23, TBC1D7, TBC1D9B, TBCB,
TBCCD1, TBCK, TBL3, TBP, TCF25, TCF4, TCHP, TCTN2, TDH, TECPR2, TEDC2, TEFM, TEPSIN, TET2, TFIP11, TFPT, TGDS, TGFBRAP1, TGOLN2, THAP1, THAP4, THAP7, THBS3, THOC1, THOC3,
THOC5, THUMPD1, THUMPD3, TIMCC, TIMM21, TIMM22, TIMM23, TIMM29, TIMM44, TIMM50, TIMM8B, TIMM9, TKFC, TM9SF4, TMA16, TMCO1, TMCO6, TMED10, TMED2, TMED4, TMED9, TMEM101, TMEM126A, TMEM126B, TMEM127,
TMEM128, TMEM139, TMEM147, TMEM167B, TMEM168, TMEM179B, TMEM183A, TMEM186, TMEM203, TMEM208, TMEM216, TMEM222, TMEM230, TMEM234, TMEM237, TMEM242, TMEM39A, TMEM41B, TMEM69, TMEM87A, TMUB1, TNFAIP1, TNFSF12-TNFSF13, TNFSF13, TNKS,
TNPO2, TNPO3, TOMM22, TOMM5, TOMM6, TOMM7, TOMM70, TONSL, TOP3A, TOP3B, TOPBP1, TOR1A, TOR1AIP1, TOR2A, TOX4, TP53RK, TPD52L2, TPGS1, TPP1, TPP2, TPR, TPRN, TRAP1, TRAPPC10, TRAPPC12,
TRAPPC2L, TRAPPC3, TRAPPC5, TRAPPC8, TRIAP1, TRIM11, TRIM39, TRIM50, TRIP4, TRIP6, TRIR, TRIT1, TRMO, TRMT1, TRMT10C, TRMT13, TRMT2A, TRMT44, TRMT5, TRMT6, TRMT61A, TRMU, TRNT1, TRPM5, TRUB1,
TRUB2, TSC2, TSFM, TSG101, TSLIG2, TSLIG3B, TSN, TSNAXIP1, TSR1, TSR2, TSR3, TSSC4, TTC1, TTC13, TTC23, TTC27, TTC38, TTC4, TTC9C, TTLL13, TTYH1, TUBD1, TUFM, TUT1, TWF1,
TWNK, TXN2, TXNDC12, TXNL1, TXNL4A, TXNL4B, TYW1, TYW2, TYW3, TYW5, U2AF1L4, U2AF2, U2SURP, UBA5, UBAC1, UBAC2, UBE2G2, UBE2J2, UBE2Z, UBE3B, UBE4A, UBFD1, UBIAD1, UBL5, UBN1,
UBN2, UBOX5, UBQLN1, UBR1, UBXN1, UBXN2A, UFD1, UFM1, UGGT1, UHMK1, UNC45A, UPF1, UQCC1, UQCR11, UQCRFS1, UQCRQ, URB2, URGCP, URM1, UROS, USHBP1, USP16, USP19, USP30, USP33,
USP38, USP39, USP48, USP8, USPL1, UTP14A, UTP15, UTP25, UXT, VAC14, VAMP1, VIPAS39, VIRMA, VKORC1, VMA12, VMA22, VMAC, VPREB1, VPS11, VPS13B, VPS18, VPS25, VPS26B, VPS28, VPS33A,
VPS33B, VPS35, VPS35L, VPS41, VPS45, VPS4B, VPS50, VPS51, VPS52, VPS53, VPS72, VTA1, VTI1A, WAPL, WARS1, WASHC5, WBP11, WDFY3, WDR11, WDR13, WDR18, WDR24, WDR27, WDR36, WDR4,
WDR45, WDR45B, WDR46, WDR48, WDR53, WDR70, WDR74, WDR83, WHR1, WNK4, XAB2, XPC, XPNPEP3, XPO4, XPO5, XRCC1, XRCC2, XRCC5, XRN1, YARS2, YBEY, YIF1A, YIPF2, YIPF3, YIPF4,
YIPF6, YJU2, YJU2B, YME1L1, YY1, ZBTB14, ZBTB17, ZBTB26, ZBTB3, ZBTB40, ZBTB45, ZBTB48, ZBTB49, ZBTB5, ZBTB6, ZBTB9, ZC3H13, ZC3H18, ZC3H3, ZC3HC1, ZCCHC10, ZCCHC17, ZCCHC4, ZCRB1, ZDHHC16,
ZDHHC3, ZDHHC4, ZDHHC6, ZDHHC7, ZER1, ZFAND2A, ZFP64, ZFPL1, ZFYVE26, ZFYVE27, ZGPAT, ZKSCAN1, ZKSCAN5, ZMAT2, ZMPSTE24, ZMYM6, ZNF142, ZNF205, ZNF263, ZNF266, ZNF276, ZNF3, ZNF35, ZNF367, ZNF384,
ZNF426, ZNF507, ZNF513, ZNF526, ZNF546, ZNF560, ZNF598, ZNF623, ZNF646, ZNF668, ZNF770, ZNF830, ZNG1A, ZNHIT1, ZNHIT3, ZNRD2, ZPBP, ZPR1, ZSCAN12, ZSCAN26, ZSWIM1, ZSWIM3, ZZEF1, ZZZ3

Gene list: ChIP_JARID1A_20064375
Study: PMID:20064375
